Hematopoietic Stem Cell Bone Marrow Mouse
Mus musculus, Enrichr library CellMarker 2024

Set type: marker genes of a cell type
Resource: http://bio-bigdata.hrbmu.edu.cn/CellMarker/

Genes (565):
Nabp1, Vwf, Sfrp1, Jam2, Hmga2, Sorbs2, Nicn1, Serpinf1, Dnhd1, Socs2, Inha, Ehd3, Adgrg2, Meis1, Adcy9, Med14, Satb1, Igf2, Fam222b, Panx2, Grb10, Trim14, Mdfi, Iqsec2, Arid4a,
Itgb4, Plekhg6, Amigo2, Ifitm1, Dpys, Foxa3, Epas1, Tmcc1, Cyp27b1, Pbx1, Abca5, Ccr5, Sntg2, Fstl1, Bmper, Phldb1, Hdgfl3, Rab20, Rec8, Rpp30, Fut4, Adrb2, Pde8a, Mks1, Prkg1,
Igdcc4, Adipor1, Zfp467, Dmd, Nr4a2, Zfp37, Mpl, Enah, Serpinb8, Cstf2t, Gstm1, Pwwp3b, Epb41l4b, Mtf2, Cables1, Dusp26, Sh3gl3, Ccdc157, Rapsn, Hoxa10, App, Hilpda, Pkia, Large1, Cd28,
Shank3, Inhba, Yes1, Slc25a16, Lima1, Mgst1, Tmtc2, Elmo3, Mmp2, Cd34, Tox, Neil2, Gucy1b1, Birc3, Arhgap29, Fkbp9, Sqor, Trim47, Pvr, Sema4b, Sox5, Sdc2, Spin4, Id4, Rora,
Cttn, Cavin2, Usp53, Erp27, Ccdc136, Hsd17b11, Pomc, Pkp2, Plcb4, Mylk, Gfi1, Znfx1, Casp12, Cadps2, Tnk2, Chst7, Dusp3, Csdc2, Nudt11, Rhbdf2, Sat1, Zbtb21, Tgfa, Crybg1, Arl10,
Gnb4, Jam3, Itgb2, Tle2, Cystm1, Deptor, Pard3b, Kazn, Neo1, Fkbp1b, Itgb1, Samhd1, Mpzl1, Cnot12, Hey1, Ndrg4, Stox2, Chst2, Sdc4, Ttc8, Dsg2, Cdkn1c, Aldh1l1, Rarb, Zfand5,
Apoe, Pou2f2, Tceal1, Col4a2, Dync2li1, Coro2b, Hid1, Prdm16, Asb4, Tnip3, Rai2, Hoxb3, Gimap8, Src, Irf6, Msrb3, Gimap5, Klhl13, Tm4sf1, Shroom3, Cyp26b1, Wfdc2, Snrpn, Tek, Ctsf,
Lratd2, Wwc2, Tbr1, Vegfc, Siah2, Slc18a2, Mapre3, Ttc19, Adarb1, Vldlr, Mapk14, Hoxa9, Rbbp6, Celf2, Col4a1, Myo5c, Myo10, Mfap2, Pmepa1, Spred1, Bgn, Ca3, Prss41, Ets2, Actn3,
Prom1, Egln3, Slc35d1, Tle6, Klf12, Gnai1, Morc4, Neb, Hoxa3, Chaf1b, Nav2, Rhobtb1, St7, Wnk4, Itsn1, Smarca1, Patj, Cpne8, Aqp1, Plekhg1, Ikzf4, Cyld, Dnai4, Crebrf, Esam,
Slc16a9, Col1a2, Gas6, Polb, Selenom, Shd, Bpnt2, Myof, Eya1, Hdac11, Ift81, Lrch2, Magi1, Exoc6b, Fgfr3, Spo11, Mllt3, Scmh1, Hs1bp3, Trpc6, Fzd3, Pon3, Hoxa2, Pitx2, Cavin1,
Rbbp9, Bmp2, Slc39a13, Nlrc5, Mn1, Pcbd1, Sytl4, Npr2, Fgf11, Dcstamp, Ipo11, Plscr4, Dennd4a, Xkr6, Tc2n, Fcgrt, Mmp28, Pcdh10, Flt3, Rab27b, Hivep3, Tox3, Pde1b, Cbr3, Slc19a3,
Gsta4, Flywch2, Vasn, Kcnip3, Myct1, Tac1, Hoxb7, Adam22, Tle1, Dynll1, Snap23, Cttnbp2, Gjb5, Zc3h12c, Kdm7a, Fam89b, Pbx3, Gprasp2, Prtn3, Lurap1, Upp1, Ndrg2, Magec2, Lysmd2, Igf1r,
Nbeal2, Sult1a1, Ctsg, Cyp7b1, Fgd5, Nfat5, Zxdb, Emp1, Prnp, Ttc3, F11r, Hbegf, Trib3, Rbpms, Prkd2, Clec1a, Gata3, Epb41l5, Pde6h, Uri1, Esr1, Dkkl1, Tead2, Neto2, Cdh2,
Fzd6, Cilk1, Crispld1, Rai14, Ptov1, Slc6a15, Efna1, Klf1, Pcgf5, Nphp1, Ptprc, Thsd1, Anxa4, Usp27x, Aldh1a1, Cracr2b, Osgin1, Dnajb5, Card10, Ltbp2, Bptf, Lmo2, Tfpi, Glrx3, Cpa3,
Sgsm1, Glis1, Ccdc152, Tsc22d3, Procr, Slamf1, Eng, Ociad2, Ryr3, Pex13, Afap1l1, Mpdz, Cldn4, Prr15, Acvr2a, Exph5, Ndn, Slc17a8, Trim6, Tcf7l2, Dsel, Igf2r, Mapk12, Obscn, Gspt2,
Ctf1, Slc23a2, Rgl1, Snn, Plxdc2, Maged1, Setbp1, Speg, Ttpa, Insrr, Maged2, Dnmt3a, Gkap1, Tcf12, Sema6d, Hoxb6, Egfl7, Atp10d, Rhbdf1, Nrxn1, Cds1, Itga1, Fam131a, Mmrn1, Rc3h2,
Adgra3, Cdk18, Ranbp2, Ift88, Dcaf12l1, Cav2, Nova1, Cd47, Rhoj, Gja1, St3gal6, Mycn, Nbea, Npas2, Phldb2, Rusc2, Gsr, Cacnb2, Dnmt3b, Asph, Btbd3, Krt18, Zfr2, Sh3rf3, Cpn1,
Grina, Cry2, Tgm2, Sack1h, Ocln, Hoxb2, Flii, Prxl2a, Cldn12, Dock7, Ryk, Wwtr1, Faap24, Atg4c, Dock1, Slc16a12, P2rx1, Nap1l3, Vnn1, Atxn1, Robo4, Cd3e, Kazald1, Crebl2, Rilp,
Gbp6, Diaph1, Cmtm3, Cd151, Chad, Cul7, Per3, Gprc5c, Slc18a1, Zcchc12, Agpat4, Tslp, Maf, Eno2, Galnt3, Cbx6, Pdzk1ip1, Rab5if, Runx1t1, Tbxas1, Ypel2, Slc66a3, Fzd4, Gucy1a1, Fhl1,
Disc1, Clu, Pgr, Hoxa5, Cx3cl1, Unc45b, Psma8, Tead3, Cdcp1, Trim16, Gdf3, Slc2a10, Stx1a, Rab38, Sox9, Pla2g7, Glis2, P2ry14, Ripply3, Gcnt2, Aldoc, Ghr, Kank2, Ddx39a, Ptgs1,
Phlda2, C1rl, ZNF23, Slc22a3, Pnck, Ripk4, Epb41l3, Tcf3, Sgms1, Gata2, Tns2, Obsl1, Pon1, Dock6, Cd74, Mecom, Trib2, Calml4, Aopep, Adcy7, Tbc1d8, Depp1, Zfp64, Nectin4, Rwdd3,
Dhx57, Ak7, Chst15, Ppp1r16b, Neu1, Atp9a, Glipr1l1, Zbtb4, Rhobtb3, Magi2, Timp3, Ak4, Jag2, Ntf5, Rufy2, Traf1, Cttnbp2nl, Pdgfc, Arhgap31, Kit, Ppp1r11, Ptges, Igf1, Ccdc120, Hoxb5,
Pdk4, Ptpn21, Mpp3, Myl10, Gars1, Mgst2, Krt8, Pkn1, Zfta, Gata1, Fbxl17, Celf4, Rnf180, Peg3, Rfxank
